Organism: Homo sapiens
Source: ChEA3, ENCODE ChIP-seq library
Content: genes bound by the factor in one ENCODE ChIP-seq experiment

Putative targets (1821):
AAAS, AAGAB, AAK1, AAMP, ABCA17P, ABCA3, ABCE1, ABHD17B, ABHD3, ABI1, ACAA1, ACADSB, ACAP3, ACAT2, ACBD6, ACD, ACKR3, ACOT13, ACTB, ACTR3, ADA, ADAM22, ADAM9, ADARB2, ADAT2,
ADAT3, ADO, ADPRH, AEBP2, AFF3, AFTPH, AGPAT5, AIM2, AIP, AKAP11, AKIRIN1, AKR1B15, AKT1S1, ALAS1, AMER1, AMZ2, AMZ2P1, ANAPC10, ANAPC2, ANGEL2, ANGPTL6, ANKRD13A, ANKRD16, ANKRD46, ANO6,
ANO9, ANXA4, ANXA7, AP1AR, AP1G1, AP1S3, AP3S1, AP4M1, AP5Z1, APAF1, APBA3, APBB1IP, APEH, APLF, APOLD1, APOM, APRT, ARFGAP2, ARFIP1, ARHGAP24, ARHGAP31, ARID1A, ARID5A, ARIH2, ARL2,
ARL2-SNX15, ARL5B, ARL6IP1, ARL6IP5, ARL6IP6, ARPC3, ASB1, ASB2, ASB6, ASB7, ASCC3, ASH1L, ASXL1, ATAD1, ATAD2B, ATF1, ATF6, ATG12, ATG16L2, ATG3, ATIC, ATL3, ATM, ATP2C1, ATP5IF1,
ATP5MC1, ATP5ME, ATP9B, ATR, ATRN, ATXN1L, ATXN2L, AUP1, AURKAIP1, B2M, B3GALT4, B4GALT1, B4GALT5, B4GALT7, BATF, BAX, BAZ1B, BAZ2A, BBIP1, BCAT2, BCL10, BCL2L1, BCL3, BCLAF1, BHLHE22,
BIN3, BIRC3, BIRC6, BLNK, BLOC1S3, BNIP1, BNIP3L, BOD1L1, BORCS8, BORCS8-MEF2B, BPHL, BRAF, BRMS1, BRPF3, BTG1, BTG2, BTRC, BUB3, BUD13, BUD31, BYSL, C1RL, C1RL-AS1, C2CD5, CA5BP1,
CAB39, CABLES1, CAGE1, CAHM, CALM1, CALM2, CALM3, CALR, CAMK1D, CAMK2D, CAMKMT, CAMTA1, CANT1, CAP1, CAPNS1, CAPS2, CARF, CARMIL2, CASD1, CASP6, CAT, CATSPERD, CBLL1, CBX5, CBY2,
CCDC102A, CCDC107, CCDC121, CCDC163, CCDC191, CCDC28B, CCDC47, CCDC57, CCDC59, CCDC6, CCDC88B, CCDC90B, CCL22, CCL3, CCL5, CCND2, CCNI, CCNL1, CCNT2, CCR10, CCSER2, CCT3, CCT6A, CCT8, CD164,
CD48, CD52, CD55, CD58, CD59, CD69, CD70, CD74, CD79A, CD83, CDC14A, CDC37, CDC73, CDCA8, CDK13, CDK16, CDK17, CDK19, CDKN1A, CDKN2C, CDNF, CEBPG, CENPU, CEP135, CEP19,
CEP192, CEP57, CEP57L1, CEP85L, CEPT1, CFL1, CFL1P1, CFLAR-AS1, CGAS, CHAC2, CHD1L, CHD4, CHEK1, CHMP1A, CHMP4A, CHST11, CIAO1, CIITA, CIP2A, CIRBP, CITED2, CKS1B, CLASP1, CLDN12, CLEC17A,
CLEC2D, CLEC7A, CLIC4, CLPTM1, CLTC, CLUHP3, CMC1, CNOT1, CNOT12, CNOT4, CNOT9, CNPY3, CNPY4, CNST, CNTNAP1, COA5, COL19A1, COMMD3, COMMD3-BMI1, COPS7B, COPS8, COQ10B, COQ8A, COQ8B, CORO1A,
CORO1C, COX18, COX20, COX7A2, CPAP, CPEB2, CPEB4, CPNE8, CPPED1, CPSF1, CPSF3, CRADD, CREB1, CREB3, CREM, CRIP1, CRK, CRTC2, CRYZL1, CS, CSAD, CSF1, CSRP2, CSTF2T, CTDP1,
CTDSPL2, CTNNB1, CTSC, CUEDC1, CUEDC2, CUTA, CX3CL1, CXCR3, CXCR5, CXXC1, CYB561, CYB5D1, CYBA, CYC1, CYLD, CYP2R1, CYP51A1, CYRIB, CYS1, DARS1, DBF4, DBI, DCAF13, DCAF17, DCAF8,
DCHS2, DCPS, DCTN5, DDHD1, DDIT3, DDIT4, DDX1, DDX20, DDX31, DDX39B, DDX3X, DDX42, DDX47, DDX50, DDX54, DEF6, DENND4A, DENND4B, DEPDC5, DERL1, DGAT1, DGAT2, DGKH, DHRS12, DHRS7B,
DHX35, DHX40, DHX8, DHX9, DIAPH1, DIS3, DMAP1, DMXL2, DNAAF19, DNAI4, DNAJA1, DNAJB1, DNAJB9, DNAJC10, DNAJC11, DNASE1L3, DNMT1, DOLK, DPH1, DPP3, DPP9, DPY19L3, DR1, DRAM1, DRAM2,
DSCR9, DSN1, DTL, DTNBP1, DUSP10, DUSP2, DUSP22, DUT, DXO, DYNC2I1, DYNLT2, DYNLT4, DZIP3, E2F3, E2F5, EARS2, EBAG9, EBI3, ECD, EDC4, EDEM3, EDN1, EED, EEF1A1, EEF2,
EEF2K, EFTUD2, EHBP1L1, EHD1, EIF2AK3, EIF2B4, EIF2B5, EIF2D, EIF2S2, EIF2S3, EIF3A, EIF4A2, EIF4B, EIF4E2, EIF4ENIF1, EIF5, EIF5B, EIPR1, ELAC1, ELF3, ELL3, ELOC, EMG1, EMP3, ENO1,
ENO1-AS1, ENY2, EPB41L2, EPB41L4A-AS1, EPB41L5, EPC1, EPS8, ERAP1, ERI2, ERN1, ERP29, ERP44, ESCO1, ESCO2, ESF1, ESPL1, ESYT2, ETF1, ETFA, ETFDH, ETV6, EXOSC4, FADS2, FAM110A, FAM149B1,
FAM167A, FAM234A, FAM47E, FAM76B, FANCC, FAS, FASTKD4, FBH1, FBXL19-AS1, FBXO15, FBXO30, FBXO31, FBXO46, FBXO48, FBXO5, FCAMR, FCER2, FCHO1, FCHSD2, FDXR, FEM1B, FGD6, FIZ1, FKBP11, FKBP15,
FKBP2, FLVCR2, FMNL3, FNDC3B, FNTA, FOXN2, FOXP4, FRG1, FRS2, FTH1, FUS, FUT4, FXN, FXR1, G3BP1, G3BP2, GABPB1, GABPB1-IT1, GABPB2, GADD45B, GALNT6, GAPDH, GAS5, GATAD2A, GBE1,
GBP4, GCDH, GCFC2, GCSAM, GDI2, GEM, GEMIN7, GFER, GGA1, GHRL, GINS1, GLA, GLT8D1, GMNN, GNL3, GOLGA1, GOLGA7, GOLIM4, GOLT1A, GORAB, GPAT4, GPBP1, GPN1, GPN3, GPR108,
GPR132, GPR55, GRSF1, GSK3A, GSPT1, GSTCD, GSTP1, GTF2B, GTF3C4, GTPBP2, GTPBP4, GUK1, H1-3, H2AC11, H2AC12, H2AC13, H2AC17, H2AC21, H2AC6, H2AC8, H2AZ1, H2BC10, H2BC11, H2BC12, H2BC13,
H2BC17, H2BC3, H2BC4, H2BC8, H3C10, H3C11, H3C12, H3C2, H3C3, H3C7, H3C8, H4C1, H4C13, H4C2, H4C3, H4C4, H4C5, H4C6, H4C8, H4C9, HACD2, HADHA, HADHB, HAX1, HBS1L,
HCFC1, HDDC3, HDHD2, HDLBP, HECTD1, HELB, HELLS, HERC4, HERC5, HERC6, HERPUD1, HIBADH, HIF1A, HIGD2A, HILPDA, HIP1, HIRA, HIRIP3, HIVEP2, HLA-DQA1, HLA-E, HLA-H, HMBOX1, HMGA1, HMGB2,
HMGN4, HMGXB4, HMSD, HNF1B, HNRNPA1, HNRNPA1P10, HNRNPD, HNRNPF, HNRNPH2, HNRNPH3, HNRNPK, HNRNPR, HPD, HSD11B1L, HSP90AB1, HSP90B1, HSPA14, HSPA4L, HSPA9, HSPD1, HSPE1, HSPE1-MOB4, HTRA2, HVCN1, HYAL3,
HYCC2, ICAM1, ICAM2, ICAM4, IDI1, IER3, IER5, IFI30, IFNGR2, IFRD2, IFT20, IGF2BP3, IGFLR1, IKBIP, IKBKB, IKBKE, IKZF3, IKZF5, IL15, IL15RA, IL21R, IL23R, IL27RA, IL2RB, IL2RG,
IL32, IL4I1, IL4R, IL6ST, ILF3, ILK, IMMP2L, IMP4, INCENP, INKA2, INO80B, INO80B-WBP1, INO80C, INO80D, INO80E, INPP5D, INTS12, INTS6, INTS7, INTS9, INVS, IPPK, IQCH, IRF1, IRF2,
IRF2BP1, IRF4, IRF5, IRF7, IRF9, ISCU, ISG20, ISOC1, IST1, ITGA1, ITGA4, ITGAL, ITGAV, ITGAX, ITGB1BP1, ITPKC, ITPR1, ITPR2, ITSN2, IVL, IVNS1ABP, IZUMO4, JAGN1, JAK1, JAK2,
JAK3, JMJD1C, JMJD6, JOSD2, JUN, JUNB, JUND, KAT6A, KAT6B, KAT7, KCNA2, KCNH4, KCNN4, KCTD11, KDM8, KEAP1, KIAA1328, KIF21A, KIF9, KLF10, KLF13, KLF6, KLHDC3, KLHL18, KLHL5,
KRABD3, KRI1, KSR1, KYAT3, LAMTOR2, LAMTOR5, LAP3, LARP1B, LATS1, LCORL, LENG9, LETM1, LETMD1, LILRB1, LIMD2, LIN37, LINC00265, LINC00339, LINC00494, LINC01530, LINS1, LIPT1, LMAN1, LMBR1, LMBRD1,
LMNB1, LMNB2, LNPEP, LONP1, LPCAT3, LPXN, LRBA, LRCH3, LRG1, LRRC8B, LSG1, LSM14A, LSP1, LSR, LTA4H, LUC7L2, LY75, LY75-CD302, LY86, LY96, LZIC, LZTR1, M6PR, MAB21L3, MAD2L1BP,
MADD, MAK, MAK16, MALAT1, MALT1, MAN2B1, MAN2C1, MANBA, MAP1LC3B, MAP1LC3B2, MAP3K11, MAP3K5, MAP3K8, MAP4K1, MAPK1IP1L, MAPK6, MAPK8IP3, MAPKBP1, MARCHF7, MARF1, MASTL, MAT2A, MATR3, MBD2, MBLAC1,
MBTD1, MCCC2, MCEE, MCFD2, MCL1, MCM3, MCM4, MCM8, MDC1, MDH1, MDM2, MDM4, ME1, MEA1, MED20, MEGF8, MELTF-AS1, MEPCE, METTL21A, METTL23, METTL9, MFSD2A, MGAT2, MGRN1, MICAL1,
MICOS10, MIER1, MIF4GD, MIOS, MIR1181, MIR1245A, MIR1245B, MIR142, MIR1538, MIR1539, MIR3143, MIR3175, MIR3188, MIR3610, MIR3613, MIR3652, MIR365A, MIR4322, MIR4323, MIR4453, MIR4453HG, MIR4462, MIR4505, MIR4513, MIR4519,
MIR4530, MIR4645, MIR4710, MIR4734, MIR484, MIR760, MIRLET7I, MITD1, MKI67, MKKS, MKRN2, MLEC, MLKL, MLLT10, MMAA, MMACHC, MMD, MMP25, MMP9, MNT, MNX1, MNX1-AS1, MOB4, MOGS, MPDU1,
MPHOSPH10, MRPL1, MRPL14, MRPL18, MRPL30, MRPL34, MRPL40, MRPL54, MRPS15, MRPS33, MS4A1, MSL2, MTA3, MTDH, MTERF4, MTHFS, MTHFSD, MTMR4, MTMR9, MVP, MXD1, MYD88, MYL12A, MYLK-AS1, MYNN,
MZB1, MZT2A, MZT2B, N4BP2L1, N4BP3, NAA38, NAA80, NADK, NAMPT, NAP1L1, NAPA, NAPSB, NARF, NARS1, NBN, NBR1, NCBP2, NCF2, NCF4, NCOR2, NDE1, NDST2, NDUFA10, NDUFA13, NDUFA6,
NDUFA7, NDUFAF4, NDUFB10, NDUFB3, NDUFB7, NDUFS7, NEAT1, NECAP2, NEDD9, NEK8, NEMP2, NFAT5, NFE2L2, NFKB1, NFKBIA, NFKBIB, NFKBID, NFKBIZ, NFYA, NFYB, NFYC, NHLRC2, NIBAN1, NIBAN3, NINJ1,
NKG7, NKIRAS1, NME6, NMNAT1, NOB1, NOC3L, NOCT, NOL12, NOL7, NOLC1, NOP16, NOP53, NOTCH2NLA, NPAT, NR4A2, NRARP, NRAS, NRBF2, NRXN2, NSL1, NSMCE3, NUCLEOLIN, NUDCD1, NUDT15, NUDT17,
NUF2, NUP153, NUP155, NUP188, NUP35, NUP54, NUP62, NUTF2, NXT1, OAS3, OCEL1, ODAD3, OGA, OLMALINC, OPA3, OPTN, OR7E91P, ORAI1, ORC3, ORMDL1, ORMDL2, OST4, OTULIN, OXSR1, P2RY8,
P4HA1, P4HB, P4HTM, PAFAH1B3, PAFAH2, PAK1, PAK1IP1, PAK4, PALB2, PAN2, PANK3, PANK4, PANX1, PARD6A, PARK7, PARM1, PARP10, PARP2, PATL1, PBRM1, PBX2, PCBP1, PCBP1-AS1, PCGF5, PCM1,
PCNA-AS1, PDAP1, PDE4A, PDE6D, PDE8A, PDIA4, PELO, PEX3, PEX6, PEX7, PFKM, PGBD4, PGLS, PHB2, PHF1, PHIP, PHLDA1, PHLPP1, PHTF2, PHYH, PIAS2, PIBF1, PIF1, PIGG, PIGL,
PIGO, PIGV, PIGX, PIK3AP1, PIK3R1, PIK3R3, PIKFYVE, PIM3, PIP5K1B, PISD, PJA2, PKM, PKN3, PLA1A, PLA2G4C, PLEC, PLEK, PLEKHA8P1, PLEKHF1, PLEKHJ1, PLK3, PLSCR1, PMAIP1, PMS1, PMS2P4,
PNISR, PNKD, PNPLA4, PNRC2, POC5, POFUT3, POFUT4, POGLUT1, POLD4, POLDIP3, POLG, POLH, POLI, POLR1F, POLR2A, POLR2L, POLR3E, POLRMT, POP7, POU2AF1, PPA2, PPCS, PPFIBP2, PPIB, PPID,
PPIF, PPP1R12C, PPP1R15A, PPP1R15B, PPP2R5A, PPP2R5B, PPP2R5E, PPP3R1, PPP6R1, PPRC1, PPTC7, PRCC, PRDX5, PREPL, PRKAB1, PRKAB2, PRKCD, PRKCSH, PRKDC, PRKRA, PRKRIP1, PRMT1, PRMT3, PRMT6, PRMT7,
PRPF31, PRPF39, PRPF40A, PRPF6, PRR14, PRR19, PRRC2C, PSENEN, PSIP1, PSMA4, PSMA6, PSMB8, PSMC3IP, PSMC4, PSMD11, PSMD13, PSMD3, PSMD9, PSME1, PSMG3, PSMG3-AS1, PSPH, PTBP1, PTDSS2, PTGER4,
PTGES2, PTGES3, PTGIR, PTK6, PTMA, PTP4A1, PTP4A2, PTPN1, PTPN11, PTPN2, PTPN23, PTPN6, PTPRCAP, PURB, PUSL1, PVT1, PWP2, PWWP2A, PXMP4, QKI, QRSL1, QTMAN, QTRT2, R3HCC1, RAB20,
RAB21, RAB29, RAB35, RAB3IP, RAB4B, RAB4B-EGLN2, RAB8A, RABEP2, RABGAP1L, RAD17, RAD21, RAD21-AS1, RAD23A, RAD23B, RAD51B, RAD52, RAD9B, RAET1K, RALBP1, RANBP1, RANBP10, RAP2C, RARS1, RARS2, RASA1,
RBBP4, RBL1, RBM33, RBM4B, RBM6, RBMS3, RBMXL1, RBPJ, RBSN, RBX1, RCHY1, RCOR3, RDH10, REL, REL-DT, RELA, RELB, REPIN1, REPS1, REXO4, RFC2, RFFL, RFK, RFX3, RFX5,
RFXANK, RGL2, RGS1, RGS10, RGS14, RGS5, RHBDD1, RHOF, RHOH, RHOQ, RIC8B, RICTOR, RILPL2, RINT1, RIOK1, RIPK2, RMDN1, RMND1, RMRP, RNASEH1, RNASEH1-DT, RND1, RNF125, RNF135, RNF187,
RNF19A, RNF207, RNF213, RNF32, RNF6, RNLS, RNPS1, RNU11, RNU12, RNU4ATAC, RPL10A, RPL13, RPL15, RPL18, RPL23, RPL35, RPL36AL, RPL37, RPL5, RPL7, RPL7L1, RPLP0, RPLP2, RPP14, RPP40,
RPPH1, RPRD1B, RPRD2, RPS19, RPS2, RPS20, RPS25, RPS27, RPS28, RPS3A, RPS6, RPS6KB2, RPS7, RPS9, RRAS, RRM2, RRP8, RSL1D1, RTN4IP1, RTTN, RUNX1, RUNX3, RWDD2B, RWDD3, S100PBP,
S1PR1, SACK1D, SAE1, SAMD14, SARNP, SASH1, SASS6, SCAF1, SCAF11, SCAF4, SCAF8, SCAMP1, SCAMP3, SCAMP4, SCARB2, SCARNA16, SCARNA2, SCLY, SCO2, SCYL3, SDSL, SEC11C, SEC14L1, SEC23B, SEC24A,
SEC61A1, SELPLG, SEMA4A, SEMA7A, SENP1, SEPSECS, SEPTIN2, SERF2, SERPINB8, SESN1, SET, SETD5, SF3A2, SF3A3, SF3B1, SF3B2, SF3B5, SFI1, SFR1, SFT2D2, SFT2D3, SGO1, SGTA, SH2D3A, SH3TC1,
SHC1, SHF, SHMT2, SHOC2, SIAH2, SIRT1, SIRT2, SIRT3, SIRT6, SKIL, SLAMF1, SLBP, SLC12A2-DT, SLC16A1, SLC16A6, SLC25A32, SLC25A4, SLC25A40, SLC25A45, SLC29A1, SLC2A5, SLC30A1, SLC30A5, SLC30A7, SLC33A1,
SLC33A2, SLC35A1, SLC35A2, SLC35A5, SLC35B2, SLC35F2, SLC35F5, SLC39A13, SLC39A8, SLC3A2, SLC50A1, SLC5A6, SLC60A2, SLC7A6, SLC7A6OS, SLC9A8, SLF2, SLTM, SMAD4, SMARCA4, SMARCD2, SMCHD1, SMG1, SMG7, SMG7-AS1,
SMG9, SMPD1, SNAPC5, SNHG1, SNHG12, SNHG20, SNHG4, SNHG5, SNHG8, SNHG9, SNORA13, SNORA16A, SNORA21, SNORA24, SNORA78, SNORD25, SNORD26, SNORD48, SNORD60, SNORD74, SNRNP70, SNRPB2, SNTB2, SNUPN, SNX11,
SNX14, SNX17, SNX20, SNX3, SOCS1, SOCS3, SP100, SP3, SPAG1, SPATC1, SPCS1, SPCS2, SPG11, SPHK2, SPIB, SPN, SPOP, SPPL2A, SPTY2D1, SQLE, SRA1, SREBF1, SREBF2, SRF, SRGN,
SRRM1, SRRM2, SRSF2, SRSF5, SRSF7, SS18, SSBP1, SSBP2, SSNA1, ST3GAL2, ST3GAL3, STAG1, STAG3L4, STAM, STAMBPL1, STARD10, STARD4, STAT1, STAT3, STAT5A, STAT6, STAU2, STK10, STK17A, STK25,
STRADA, STRADB, STX11, STX16, STX16-NPEPL1, STX4, STXBP3, SUGT1, SURF6, SUV39H2, SYMPK, SYNGR2, SYS1, SYS1-DBNDD2, SYTL3, TAF10, TAF15, TAF1B, TAF1D, TAF4B, TAF6, TAF9, TANK, TAPBPL, TARBP2,
TATDN3, TBC1D1, TBC1D17, TBC1D19, TBL1X, TBL1XR1, TBL3, TBX6, TCEANC2, TCF12, TCP1, TDP2, TDRD7, TEC, TENT4B, TESC, TESK2, TFAM, TFAP2A, TFB1M, TFB2M, TFE3, TFPT, TGFB1, TGIF2,
THAP1, THAP5, THAP6, THG1L, THOC1, THRAP3, TIAL1, TICAM1, TICAM2, TIGD1, TIGD4, TIMM21, TIMMDC1, TINF2, TIPARP, TIPE1, TLCD1, TLL2, TLN1, TLR2, TLR9, TM2D2, TM7SF3, TMED1, TMED4,
TMEM116, TMEM123, TMEM127, TMEM131, TMEM131L, TMEM14C, TMEM168, TMEM219, TMEM277P, TMEM41A, TMEM59, TMEM60, TMEM9B, TMPO, TMSB4X, TNFAIP1, TNFAIP3, TNFRSF10B, TNFRSF13B, TNFRSF14, TNFRSF17, TNFSF13B, TNFSF14, TNIP1, TOB2,
TOMM6, TOR3A, TP63, TPGS1, TPGS2, TPK1, TPR, TPST1, TPT1, TRAF1, TRAF3, TRAF3IP2-AS1, TRAF4, TRAF7, TRAK2, TRAM1, TRAPPC3, TRAPPC4, TRAPPC6A, TRAPPC8, TRDMT1, TREX1, TRIB1, TRIM13, TRIM33,
TRIM4, TRIM5, TRIP11, TRIP4, TRMT112, TRMT13, TRMT2A, TRMT6, TRMT61B, TRNAU1AP, TRPM7, TRPV3, TSC22D4, TSEN34, TSFM, TSG101, TSGA10, TSLIG1, TSLIG3A, TSNAXIP1, TSPAN31, TSPAN4, TSSK6, TTC14, TTC27,
TTC9C, TTF2, TTI1, TTI2, TTLL12, TUBA1B, TUBA1C, TUBB4B, TUFM, TUT1, TXN, TXNDC9, TXNL1, TXNL4A, TYK2, TYW3, U2AF1L4, U2AF2, UBA52, UBAP2L, UBB, UBC, UBE2D4, UBE2R2, UBFD1,
UBL7, UBR2, UBR4, UBXN1, UBXN11, UCHL5, UGDH, UGP2, UHRF2, UMODL1, UMPS, UNC50, UPF2, UPP1, UQCR11, UQCRC2, URGCP, USP1, USP12, USP15, USP16, USP37, USP4, USP45, USP48,
USP49, USPL1, UTP18, UTP3, UVRAG, VAMP4, VAV1, VCPIP1, VDAC2, VEZT, VIM, VMA22, VPS13D, VPS29, VPS36, VPS45, VPS4B, VRK3, VTA1, VTI1A, WAC, WARS1, WASHC3, WASL, WBP1,
WBP4, WDFY2, WDPCP, WDR11, WDR12, WDR25, WDR4, WDR41, WDR48, WDR75, WDR81, WDR83, WDR89, WDTC1, WNT1, WNT10A, WRNIP1, WWC1, WWOX, XPO1, XPO5, XPO6, XPOT, XRRA1, XTBD1,
YAF2, YARS1, YJU2, YTHDF3, YWHAB, YWHAG, ZBP1, ZBTB1, ZBTB21, ZBTB25, ZBTB32, ZBTB37, ZBTB4, ZC2HC1A, ZC3H10, ZC3H12C, ZC3H12D, ZC3H15, ZC3H7A, ZC3H7B, ZCCHC3, ZCCHC8, ZCWPW1, ZDHHC24, ZDHHC4,
ZDHHC6, ZEB1, ZEB1-AS1, ZFAND3, ZFAT, ZFP36, ZFP36L2, ZFP64, ZFX, ZMAT3, ZMYM5, ZMYND12, ZMYND8, ZNF101, ZNF143, ZNF146, ZNF148, ZNF165, ZNF180, ZNF230, ZNF24, ZNF25, ZNF260, ZNF271P, ZNF292,
ZNF3, ZNF318, ZNF335, ZNF33A, ZNF341, ZNF350, ZNF384, ZNF460, ZNF461, ZNF473, ZNF507, ZNF518A, ZNF527, ZNF546, ZNF554, ZNF564, ZNF565, ZNF566, ZNF569, ZNF574, ZNF581, ZNF584, ZNF593, ZNF644, ZNF653,
ZNF668, ZNF678, ZNF687, ZNF700, ZNF706, ZNF721, ZNF740, ZNF76, ZNF763, ZNF770, ZNF786, ZNF800, ZNF805, ZNF827, ZNF837, ZNF878, ZNHIT6, ZNRD2, ZNRF1, ZSCAN12, ZSCAN30

Experiment (factor, cell type, genome): RELA GM19193 HG19
